HK3
Homo sapiens, Harmonizome dataset Pathway Commons Protein-Protein Interactions

hexokinase 3 (white cell). Hexokinases phosphorylate glucose to produce glucose-6-phosphate, the first step in most glucose metabolism pathways. This gene encodes hexokinase 3. Similar to hexokinases 1 and 2, this allosteric enzyme is inhibited by its product glucose-6-phosphate. [provided by RefSeq, Apr 2009] (NCBI Entrez Gene Database, 3101)

Link: http://www.ncbi.nlm.nih.gov/gene/3101
Set type: interacting protein
Association: protein-protein associations from low-throughput or high-throughput protein-protein interaction data
Measurement: association by data aggregation

Genes (12):
ZBTB17 PTGDS IGFBP4 GYS1 LEP MITF GYG1 HPGDS PPP2CB PYGM ATF4 GRN
